Organism: Homo sapiens
Source: Enrichr library ChEA 2022
Set type: target genes near binding peaks of a transcription factor in ChIP experiments
Resource: https://maayanlab.cloud/chea3/

Genes (592):
ABCC9, ABHD5, ADAM30, AFG3L2, AGAP4, AGBL4, AGL, AGPAT3, AHCTF1, AKIRIN2, ALKBH8, ALOXE3, AMN, ANGPTL2, ANGPTL5, ANKFN1, ANKHD1, ANKRD20A1, ANKRD50, ANO9, ARAP2, ARHGAP12, ARHGEF10, ARHGEF15, ARID1B,
ARL15, ARMC9, ARNT2, ASPN, ASRGL1, ASS1, ATAD2B, ATG10, AZGP1, B3GALNT2, BAMBI, BANP, BAZ1A, BCAR3, BCL2L14, BCL9, BDH1, BDH2, BHLHE23, BNIP3L, BPY2C, BTBD10, BTBD2, BTRC, BUD13,
C1QTNF3, C2, CACNA1S, CACNG2, CACNG5, CALM1, CALN1, CALR3, CAND2, CAPG, CARD6, CBX4, CC2D1B, CCDC30, CD247, CD3E, CD46, CD74, CDC25B, CDC34, CDC42BPA, CDH13, CDH3, CDH5, CDHR3,
CDK5R2, CDKAL1, CDKN1C, CELF6, CENPO, CENPV, CFD, CHID1, CHMP4B, CHRD, CHRM4, CHST3, CIMAP1A, CLC, CLDN10, CLPB, CNOT6, COPB1, COPS7A, COQ5, CORO2B, CPNE5, CRCP, CREB1, CREBBP,
CREM, CTDSPL, CTNNA3, CTR9, CTSB, CUL1, CYB5R4, CYCS, CYP2E1, CYP2S1, CYYR1, D2HGDH, DAZAP2, DCTN6, DCTPP1, DCUN1D4, DDAH2, DDX20, DDX46, DEFB107A, DEFB115, DENND1A, DIAPH1, DIO2, DLGAP2,
DNAH17, DNAH8, DNAH9, DNAJC15, DNM1, DOLPP1, DUT, DUX4, DYNC1I2, DYRK2, EBF3, EDEM2, EEF1A1, EEF1G, EEIG1, EFCAB9, EFR3A, EGFR, EGLN3, EHHADH, EIF2AK4, EIF4EBP3, EIF4G3, ELFN1, ENG,
ENPP7, ENTHD1, EPB41L4B, EPHX1, ESYT1, ETS1, EXOSC3, EYA2, FAM161A, FAM53A, FAM76A, FAM78B, FAM81B, FAM86B1, FAM86B2, FBXL22, FBXO17, FBXO28, FBXO30, FBXO31, FCGBP, FDPS, FER, FLRT1, FOSL2,
FOXK1, FOXN3, FRG1, FSCB, FZD10, FZD8, FZD9, GALR1, GAPT, GARNL3, GCM1, GFI1, GJA5, GJC3, GLCCI1, GLIS2, GLUL, GMPR, GNG2, GOLGA6L6, GOLGA6L9, GPR84, GPRIN1, GRAP, GRAPL,
GREM1, GRID2IP, GRIK3, GRIK5, GRK6, GSTO1, HAS3, HBA1, HCN1, HERC4, HEXA, HHAT, HHIPL2, HIGD2B, HIP1, HLA-DPB1, HLA-E, HNF4A, HOMER2, HPCAL1, HPS1, HS3ST6, HSF1, ID3, IGF2BP2,
IKZF3, IKZF5, IL1R1, IL23R, INSL3, INSR, INTS10, IPMK, IPO5, IQUB, IRS2, IRX5, IRX6, ISX, ITPKA, ITPR2, JMY, JRK, KCNJ12, KCNJ15, KCNJ16, KCNK1, KCNMA1, KCNN3, KDM2A,
KDM2B, KDM3B, KIF11, KIF2B, KIFC1, KIR3DL1, KLHL7, KLHL8, KPNA6, KRAS, KREMEN2, KRT222, KRTAP20-3, LACTB, LALBA, LAYN, LDB1, LDHAL6A, LDLR, LGALS9, LILRB2, LIN9, LMLN, LMX1B, LONRF2,
LPAR1, LPAR5, LPP, LRRC17, LRRC37A, LRRC8D, LRRK2, LYN, LYRM7, LYZL6, LZTS1, M6PR, MAN2A1, MAN2B1, MAP2K6, MAP3K14, MAST2, MASTL, MBOAT2, MECP2, MED9, MEGF11, MEMO1, MKLN1, MKRN2,
MLST8, MOCS2, MPZL1, MRPS10, MRPS23, MRPS24, MSX1, MTA2, MUSK, MYL2, MYO10, MYO1G, MYO7B, MYOCD, N4BP3, NBPF1, NBPF14, NBPF9, NCBP2, NDFIP1, NDRG1, NDUFA2, NDUFAF1, NDUFS7, NEDD4L,
NEDD9, NELL2, NEO1, NEURL1B, NEUROD4, NFATC2, NGLY1, NHSL3, NKIRAS1, NKX2-5, NKX2-6, NME6, NOL4, NOP16, NPAS3, NPBWR1, NPPA, NPW, NR5A2, NSMCE4A, NTRK3, NUAK2, NUDT9, NUF2, NUP133,
NXPH2, OIT3, OR10J1, OR10K1, OR11H12, OR2AT4, OR2F2, OR2V2, OR4A47, OR8D1, OTUB1, P4HTM, PABPC1, PAIP1, PAK4, PAQR4, PARN, PARP16, PATE1, PATE3, PAX8, PBOV1, PCBP4, PCMT1, PCOLCE2,
PDCD6IP, PDE4DIP, PDPK1, PDPN, PDXP, PFKFB3, PGM2L1, PHLDB1, PIGG, PIGQ, PIK3C2A, PIK3R2, PIK3R3, PIK3R4, PIN4, PITRM1, PIWIL2, PKN2, PKP1, PLAC8, PLCH1, PLEKHA5, PLEKHG4, PLEKHG5, PLOD2,
PLXDC1, PLXNB1, PNPLA8, PPIAL4A, PPIAL4C, PPIAL4D, PPP2R1B, PPP2R2D, PPP2R5D, PREX1, PRKAB2, PRKD1, PRSS48, PSMD7, PTGER4, PTK6, PTPN1, PUM2, PYDC2, QSOX2, RAB10, RAMP1, RAPGEF1, RASA1, RASAL2,
RASEF, RASGEF1C, RAVER2, RBBP4, RBCK1, RBM28, RBX1, RCC1, RCOR1, RDH10, RFPL4A, RGN, RGPD1, RGS9, RHBDL3, RIMBP3, RIMS4, RIPK2, RNASEH1, RNF112, RNF114, RNF220, RORB, RPS15A, RPS29,
RPS6, RPTOR, RRP15, RUVBL1, RXRG, S100A2, S100A8, SACK1G, SAFB, SAP130, SARNP, SBF2, SCGB1A1, SCN8A, SDC3, SDK2, SEPHS1, SERPINB6, SETBP1, SETX, SFXN5, SGSM1, SH2D6, SH3D19, SH3RF3,
SHANK2, SIPA1, SIPA1L3, SKAP1, SLC12A2, SLC25A2, SLC25A33, SLC27A3, SLC2A6, SLC39A11, SLC44A5, SLC6A3, SMAD2, SMARCE1, SNTA1, SNX16, SNX24, SOCS1, SOX13, SOX9, SP2, SPATS1, SPDEF, SRL, SRRM3,
SRRM4, ST6GAL1, STAB2, STK11, STOX2, STRA8, STX1B, STX2, STX6, SUCLG2, SUCNR1, SYNE2, SYNJ2BP, SYT1, SYT14, TAF7L, TBX2, TBX4, TEKT2, TFCP2L1, TGM6, TIMM13, TKT, TLE3, TLX3,
TM2D1, TM7SF2, TMCO2, TMEM220, TMEM231, TMEM53, TMEM80, TMIGD2, TNFRSF10A, TNIK, TOX2, TOX3, TP53BP2, TP53TG3B, TRAF3IP3, TRAF6, TRIM54, TRPV1, TTC13, TTC36, TTC8, TULP1, UACA, UBB, UBE2I,
UBE2K, UGT3A2, USP29, USP4, USP46, USP47, VASH1, VDAC1, VIM, VPS25, VPS37A, VSTM2L, WDR11, WDR19, WDR70, WIPF2, WSB1, XPO6, XRCC5, XRN1, YPEL3, YWHAE, ZBP1, ZFY, ZFYVE9,
ZKSCAN1, ZMYM4, ZNF107, ZNF224, ZNF248, ZNF251, ZNF280D, ZNF385A, ZNF469, ZNF491, ZNF507, ZNF564, ZNF620, ZNF706, ZNF717, ZNF853, ZPLD1

Gene set: WDR5 24793694 ChIP-Seq LNCAP Human
Study: PMID:24793694
